alkaline phosphatase activity
Dictyostelium discoideum, Gene Ontology annotations

Catalysis of the reaction: a phosphate monoester + H2O = an alcohol + phosphate, with an alkaline pH optimum.

Identifier: GO:0004035
Parent terms: is a phosphatase activity
Aspect: molecular function
Evidence codes: IBA biological aspect of ancestor; IDA direct assay; IEA electronic annotation; IMP mutant phenotype

Genes annotated directly (1):
- alp (alkaline phosphatase): enables, IMP PMID:12717731; IDA PMID:6273404; IEA; IBA
